# response to lipid hydroperoxide

Organism: Mus musculus
Source: Gene Ontology annotations
Aspect: biological process
Evidence codes: IEA electronic annotation; ISO sequence orthology

Any process that results in a change in state or activity of a cell or an organism (in terms of movement, secretion, enzyme production, gene expression, etc.) as a result of a lipid hydroperoxide stimulus. Lipid hydroperoxide is the highly reactive primary oxygenated products of polyunsaturated fatty acids.

Genes annotated directly (1):
- Apoa4 (apolipoprotein A-IV): involved in, IEA; ISO

Further genes annotated to more specific terms (1):
- Mgst1 (microsomal glutathione S-transferase 1)

Identifier: GO:0006982
Synonyms: response to LHPO
Parent terms: is a response to hydroperoxide; is a response to lipid
Child terms with annotated genes: cellular response to lipid hydroperoxide (1)
